Disease: skin melanoma
Species: Mus musculus
Database: Alliance of Genome Resources disease annotations
Description: A skin cancer that has material basis in melanocytes.
Identifier: DOID:8923
Synonyms: cutaneous malignant melanoma; cutaneous melanoma; hereditary dysplastic nevus syndrome; malignant melanoma of skin
Parent terms: is a melanoma; is a skin cancer
Child terms with annotated genes: familial melanoma (11)
Evidence codes: IEA electronic annotation; TAS traceable author statement

Associated genes (34):
- Eml1 (echinoderm microtubule associated protein like 1): implicated via orthology, IEA based on EML1 (Hsa)
- Hif1a (hypoxia inducible factor 1, alpha subunit): marker via orthology, IEA based on HIF1A (Hsa)
- Dnmt3b (DNA methyltransferase 3B): marker via orthology, IEA based on DNMT3B (Hsa)
- Ccl12 (C-C motif chemokine ligand 12): implicated via orthology, IEA based on CCL2 (Hsa)
- Fanca (Fanconi anemia, complementation group A): implicated via orthology, IEA based on FANCA (Hsa)
- Oca2 (oculocutaneous albinism II): implicated via orthology, IEA based on OCA2 (Hsa)
- Mmp1b (matrix metallopeptidase 1b (interstitial collagenase)): implicated via orthology, IEA based on MMP1 (Hsa)
- Gstm1 (glutathione S-transferase, mu 1): implicated via orthology, IEA based on GSTM1 (Hsa)
- Brca2 (breast cancer 2, early onset): implicated via orthology, IEA based on BRCA2 (Hsa)
- Cdkn2b (cyclin dependent kinase inhibitor 2B): implicated via orthology, IEA based on CDKN2A (Hsa)
- Vdr (vitamin D (1,25-dihydroxyvitamin D3) receptor): implicated via orthology, IEA based on VDR (Hsa)
- Gstm2 (glutathione S-transferase, mu 2): implicated via orthology, IEA based on GSTM1 (Hsa)
- Icam1 (intercellular adhesion molecule 1): implicated via orthology, IEA based on ICAM1 (Hsa)
- Chaf1b (chromatin assembly factor 1, subunit B): marker via orthology, IEA based on CHAF1B (Hsa)
- Gstm3 (glutathione S-transferase, mu 3): implicated via orthology, IEA based on GSTM1 (Hsa)
- Tyr (tyrosinase): implicated via orthology, IEA based on TYR (Hsa)
- Pdcd4 (programmed cell death 4): marker via orthology, IEA based on PDCD4 (Hsa)
- Mmp2 (matrix metallopeptidase 2): marker via orthology, IEA based on MMP2 (Hsa)
- Arhgap44 (Rho GTPase activating protein 44): implicated via orthology, IEA based on ARHGAP44 (Hsa)
- Fancd2 (Fanconi anemia, complementation group D2): marker via orthology, IEA based on FANCD2 (Hsa)
- Gstt1 (glutathione S-transferase, theta 1): implicated via orthology, IEA based on GSTT1 (Hsa)
- Ctcf (CCCTC-binding factor): implicated via orthology, IEA based on CTCF (Hsa)
- Gstm6 (glutathione S-transferase, mu 6): implicated via orthology, IEA based on GSTM1 (Hsa)
- Aff4 (AF4/FMR2 family, member 4): marker via orthology, IEA based on AFF4 (Hsa)
- Mmp9 (matrix metallopeptidase 9): marker via orthology, IEA based on MMP9 (Hsa) | implicated via orthology, IEA based on MMP9 (Hsa)
- Stat3 (signal transducer and activator of transcription 3): marker via orthology, IEA based on STAT3 (Hsa)
- Ddr1 (discoidin domain receptor family, member 1): marker via orthology, IEA based on DDR1 (Hsa) | implicated via orthology, IEA based on DDR1 (Hsa)
- Cdkn2a (cyclin dependent kinase inhibitor 2A): implicated via orthology, IEA based on CDKN2A (Hsa)
- Mmp1a (matrix metallopeptidase 1a (interstitial collagenase)): implicated via orthology, IEA based on MMP1 (Hsa)
- Grm1 (glutamate receptor, metabotropic 1): implicated, TAS (Tg(Dct-Grm1)ESzc) PMID:12704387
- Ccl2 (C-C motif chemokine ligand 2): implicated via orthology, IEA based on CCL2 (Hsa)
- Ret (ret proto-oncogene): implicated via orthology, IEA based on RET (Hsa)
- Cd40 (CD40 antigen): marker via orthology, IEA based on CD40 (Hsa)
- Agt (angiotensinogen): marker via orthology, IEA based on AGT (Hsa)

Further genes annotated to more specific terms (9):
Braf, Cdk4, Mc1r, Mitf, Pot1a, Pot1b, Stk11, Tert, Xrcc3
